mmu-miR-701
Mus musculus, Enrichr library TargetScan microRNA 2017

Set type: predicted targets of a microRNA
Resource: http://www.targetscan.org/

Genes (166):
Slc7a14, Hook3, Gprc5a, Itga1, Pip4k2b, Ldaf1, Mms22l, Ptprs, Nr2e3, Eif4e, Bckdha, Ccp110, Bcdin3d, Ptcd1, Kif21b, Bnc2, Wdr45b, Creb1, Iqce, C14ORF2, Tmem154, Lman1, Lzts3, Kcnmb4, Ntrk2,
Patj, Vps13a, Scn5a, Pigo, Aif1l, Borcs6, ATP5J2-PTCD1, Pknox1, Mettl16, Kcnc1, Gfra3, Hcfc2, Plekhm2, Ssr1, Nfkbil1, Ezh1, Gpsm3, Ank1, Galnt10, Sh3pxd2b, Vsir, Hand1, Zfp511, Ikbke, Synpo2,
Atp1a2, St3gal6, Arfip2, Rax, Atxn1l, Gcnt1, Il10ra, Vsig10, Krt32, Ankrd42, Asb15, Rubcn, Ark2c, Trim45, Wdr87, Tcf19, Rgma, Foxp4, Epop, Gnl1, Jtb, Ddx1, Pip4k2a, Sobp, Piwil1,
Ccdc6, Iba57, F2rl1, Tmem231, Slc25a10, Slc30a10, Dip2a, Dpy30, Dmac2, Hapln4, Arid4a, Cnnm2, Synpo, C19ORF12, Fzd3, Meis2, Slc18a2, Larp1, Mcu, Aebp2, Hdlbp, Calml4, Nsl1, Sh3rf3, Ube2h,
Zfp652, Sema4f, Glipr1, Stau1, Ppp1r12a, Lypd6b, Cebpa, Ccdc32, Get4, Rara, Egf, Tfdp2, C1ORF226, St8sia1, Bcl7a, Cep350, Riok3, Elavl3, Dab2, Naa15, Parp14, Osr1, Nr2c2ap, Aqp6, Tmem144,
Zfp704, Cux2, Ski, ZNF25, Marchf5, Rims4, Tpp1, Fzd5, Cfi, Tmprss5, Mobp, Cramp1, Lpar1, Atp2b1, Slc29a4, Git2, Wfikkn2, Daam2, Pde11a, Agfg1, Zfp827, Mef2d, Lyrm7, Proser2, Ltb4r1,
Gpd1l, Fosl2, Slc24a4, Arx, Rgs6, Orc4, Hmgcll1, Acbd5, Bdh1, Olfm4, M1ap, Ncbp1, Adipor1, Vegfd, Pik3cd, Tmem107
